ZNF101 (zinc finger protein 101)
Homo sapiens, ChEA3, ARCHS4 co-expression library

Content: the 300 genes whose expression follows the factor's most closely across public RNA-seq samples

Co-expressed genes (300):
CA5A HELB ZBTB8B FAM221A TSLIG3C AP4S1 C5AR2 BCAS4 ZNF713 MPV17L SLC35E3 ZNF383 ZNF793 CFAP74 RPS6KA5 ZNF556 TRIM73 ZNF431 GABPB2 ZNF850 TLCD2 ZNF445 MTO1 NPFFR1 PEX26
HCAR1 TCF23 SH2D3A METTL21A ZNF891 OPA3 MORN3 KIR3DX1 CLN3 ZBTB25 PKD1L2 CCDC122 IL12RB1 P2RX5-TAX1BP3 ZNF506 NMNAT1 ZBTB8A ADGRD2 GEMIN6 RNF125 SLC25A45 PCSK7 TRIM72 DAPK2 WTIP
SLFN12L GTF2IRD2 ZNF716 CNR2 RHBG NIBAN3 MDM4 ZNF8 OR7D2 TAF8 LRRC57 ZNF382 CYSLTR1 ZC3H12D ZNF774 PCDHB1 ACOT11 SCLY TCEANC2 HINFP RBM22P2 MCF2L2 TSPAN10 NUGGC B2M
TMEM266 ORAI2 RDH13 HNRNPA1P54 ZNF26 C2CD3 PGBD4 IDO2 CA5B SLC25A16 HDLBP ZNF665 ZNF674 CDC42BPB ZNF554 IZUMO2 METTL2B TRAF3IP2 ZBTB3 TMEM192 POLR2J3 OLA1P3 ZNF320 MAST1 NLRC3
NFE2L1 DMAC2L TMEM212 ZNF829 AGO3 TCAF2 SCAND2P CCR4 WDPCP SFI1 ZDHHC24 TMEM116 NOL9 CTNNA1 CATSPERG SPRYD4 MRPS17P1 RILPL2 TMEM213 ZNF70 SLC26A8 MOGAT3 STK4 RILPL1 FBXO48
SLC9A4 AMD1P4 GANAB HYKK RPP14 PCDHA4 ASB3 ZNF791 PDE4C PARP15 HTN1 FAM228B CCDC125 ACBD7 FLT3LG USHBP1 CFAP92 PPP5D1P GK5 COX18 KIF6 TRABD2A ATP1A4 XPNPEP3 PLA2G4C
CRLF3 TFAP4 GLB1L3 ZNF557 RAD51D HEMK1 SHISA9 CNKSR3 RPS6P20 RASGRP3 KLRD1 CLN5 GALR1 PSPN LRRC59 UBXN2A POLN MAGEB10 ZNF99 NANOG F2RL3 INO80C FBXL20 SPIRE2 SLC52A1
MTFMT SFXN2 RRN3P1 TOGARAM2 PXMP4 ADAMTSL3 ZNF785 ATP6V0A2 PDE11A NLRP12 SPATA6L SCIMP PLCXD1 RHOH AP1M1 LRRC36 ST3GAL2 P4HB ZNF490 FAM168B ODF2L TMEM78 KCTD19 TERB1 WHAMM
LAT USP5 CABP4 HERC2P5 CFAP69 HERC2P8 RAD23B ZNF587 ASPA LINC02210 LY6G5B PROSER3 CYB5R5 PCDHGA6 FAM227A CFLAR MAPKAPK5 PCBD2 EXOSC6 GNB1 MAP4 ANKRD44 OPRD1 TRIM41 HDGF
PTGES3L EIF4G1 KCNG4 WFDC1 SEC61A1 SLC60A2 SLC24A4 PHC3 CDC42SE2 PAAF1 TMEM105 DLEU1 DMC1 ZNF844 GTF2IP7 TRAPPC2 ZNF675 ANKS4B MPLKIP ZNF562 USP8 ABHD18 APP SLC39A7 CHFR
ZNF37BP ACAP1 WHAMMP3 ZNF169 SLC27A5 PDZD7 CARD14 CYP27C1 PRR19 LRRC74B DAND5 ABL1 NICN1 FAM153CP ARF3 CCDC30 SLC14A2 ZNF766 GNRHR2 DNAJC7 CCNB3P1 LHFPL5 GVINP1 ZNF664 ZNF669
ORC4 EFCAB12 SLC36A2 PDCD6IPP2 TSSC2 STPG1 CNOT12 PLXNB2 ZNF843 DAB2IP TRAF7 YWHAG ZNF273 FRK SULT1B1 TMEM68 TYW5 ARHGAP15 ABHD1 NDST1 ZNF814 PKM PCDHA9 FAAP24 TCF7
